Organism: Homo sapiens
Source: miEAA, NPInter mature

microRNAs (8):
hsa-miR-200b-5p hsa-miR-365a-3p hsa-miR-142-3p hsa-miR-200c-3p hsa-miR-5590-3p hsa-miR-365b-3p hsa-miR-196b-3p hsa-miR-186-3p

microRNA set: NONHSAG035974
